Organism: Mus musculus
Source: Gene Ontology annotations
Aspect: biological process
Evidence codes: IBA biological aspect of ancestor; IDA direct assay; IEA electronic annotation; IGI genetic interaction; IMP mutant phenotype; ISO sequence orthology

Genes annotated directly (2):
- Lrp1 (low density lipoprotein receptor-related protein 1): involved in, IDA (occurs in brain microvascular endothelial cell) PMID:20630619; IBA; ISO; IEA
- Picalm (phosphatidylinositol binding clathrin assembly protein): involved in, IGI with UniProtKB:P05067-PRO_0000000092 (occurs in hippocampal formation; occurs in brain endothelium; occurs in endothelial blood brain barrier) PMID:26005850; IMP (occurs in endothelial blood brain barrier; occurs in endothelium of capillary; has input UniProtKB:P05067-PRO_0000000092; occurs in endothelial blood brain barrier; occurs in endothelium of capillary) PMID:26005850; ISO

Genes annotated directly: involved in, IEA; ISO (5):
Cltc, Lrpap1, Rab11a, Rab11b, Rab5a

GO term: amyloid-beta clearance by transcytosis
The process in which amyloid-beta is removed from extracellular brain regions by cell surface receptor-mediated endocytosis, followed by transcytosis across the blood-brain barrier.
Identifier: GO:0150093
Parent terms: is a transcytosis; is a amyloid-beta clearance
